SMAD4 (SMAD family member 4) (part 4 of 6)
Homo sapiens, GTRD 20.06

Method: at least one ChIP-seq meta-cluster of the factor in the promoter, -1000 to +100 bp from the transcription start site

Bound genes, continued:
TRBV30 FOXO4 HERPUD1 RHOBTB3 AC084809.1 SLC35D1 PIK3C2A HLA-DMA MKLN1 GDF15 ACTR8 MYO15A BRD8 CP CACNA1E MARCHF5 AC135178.4 ZNF337 SOD2 EPRS1 SIM2 TJP1 TMCO1 TIAM1-AS1 FBN1-DT
ENSG00000227038 PIERCE2 UCP2 SOX12 S1PR3 SNORA21 VTRNA1-1 GPR55 C3orf52 MIR762HG ABCC10 EI24 FKBP1A HSPH1 WWP2 TMEM209 RBM42 SLC2A1 RNF123 GREB1L SLC8B1 SLC25A22 BTNL12P RLIM CEACAM16-AS1
AL049541.2 CCDC121 MATN3 AC002094.4 IKZF5 ZNF784 AC097724.1 PRPF39 ERCC8 ENSG00000231441 ZNF174 SLC35A1 PSMC5 RNU6-1031P PSMA5 ENSG00000120341 NGDN TSLP VWA8 ENSG00000279109 SRRM1 HERPUD2-AS1 ACBD5 NHLRC4 AZIN1
STAG1 KLC1 CTDP1 VPS4A AC011815.1 GAB2 PFKFB4 ENSG00000279283 SLC1A2-AS2 ENSG00000262495 MRPL35 PKNOX2 RAB17-DT JSRP1 FGF18 ACSL6-AS1 SOCS4 CA5B SNAPC3 OSTF1 LINC01392 ZDHHC14 MAN1A1 ENSG00000269921 EMC1
LGALS12 ENSG00000234233 H2BC26 ENSG00000224358 UBE2E3 AIMP1 ETFB MBD4 DNM1P46 AC010761.2 MTCYBP7 SNORA74 CUTALP LINC02958 C1orf226 PARP16 MYO5C PNN-AS1 BORCS7 ENSG00000205360 NHLRC1 DENND5B-AS1 PLD3 JTB-DT METTL23
ID1 LOC100132857 TEPSIN ENSG00000164053 PRKAB1-AS1 LOC124900559 B3GNT8 WASH2P AP000894.4 GRM2 TRANK1 KYAT3 LINC01569 RAB3IL1 PNRC1-DT GTF2F1 MFSD12 LMX1A ARHGAP27 VPS37D ARNT2 ENSG00000283208 TMEM200B REX1BD LOC112268270
CSRP2 TBC1D15 VIM RHOA JUND ERLIN2 ENSG00000235083 PPP2R5E LPGAT1 MEG3 COX4I1 SKP1 KATNB1 TCIRG1 DCUN1D3 PRR4 ENSG00000188850 B3GNT7 GLRB ENSG00000253603 NUDT3 LMNA GDE1 SEC61B ATXN7
GRIN2D ENSG00000213601 PRICKLE1 HUWE1 AC013726.1 PARK7 NMNAT3 SLC25A5-AS1 PAPOLG S100A11 PLEKHN1 NDUFA7 LMAN2 SRCAP-AS1 KIF22 AL022313.2 POLR2K CLDN1 ENSG00000253390 TRAK1 PCNX1 AQP3 PSMA3-AS1 RPL4P6 AC092807.3
UBE2Q2P1 CTAGE10P TSHZ3 NOLC1 CCER1 ZNF518B EFNA1 CLOCK PKD1-AS1 WIPF1 ANKDD1B ZNF749 NXF1 AC073314.1 IQCH TMEM266 AC092468.1 ENSG00000232104 SNHG7 RASSF5 SNORD49A CCL26 BANK1 CDC37 MARCHF6
IMMP2L ZNF678 AC051619.7 USP2 JAZF1 SULT2B1 LRRC37A17P SEMA6D GTF3C5 DNAJC27 PTPRD CLK1 ZCCHC2 NOXA1 CDCA3 INKA2 RMC1 AC008667.3 OPN3 LRIF1 NYAP1 AP000879.2 KCNIP2 STEEP1 AC022784.6
FAHD1 SERPINA10 KCNS2 IGLV4-69 PLCH1 ADARB2 NCOR2 UBQLN1 DENND1A BTRC MT1IP PSPH PRELID3A SEC63 LRRC1 GSK3B-DT CSTF3-DT STYXL1 SNRPF UNC13D NPTX2 DCHS1 ENSG00000257531 FUNDC2 ENSG00000252200
DHFR RND1 AL592148.3 PALM2AKAP2 RNA5SP75 LIN28B LINC01143 FEZF1-AS1 GLUD1P3 TLE1-DT MT-RNR1 CENPO ENSG00000227634 C1R THAP8 LINC02328 ZNF547 ENSG00000227671 SNRPE ST20 SPC24 PSMG2 IFNGR2 GSTA3 DSTYK
CPEB4 TSACC OTUD6B-AS1 KIT TUBB4A SPATA3-AS1 BCL3 PNMA1 SLC25A38 PAK4 ZNF384 DNAJB12 REN IRS1 PLPP1 LINC02950 SGF29 ENSG00000257052 FAU H2AC14 AL157813.1 ENSG00000233547 MZB1 TBC1D22A ENSG00000273025
SPTLC1P1 INPP5K GPS2 AF129075.2 BANP DCAF11 KCTD20 CPLX3 CRTAP OSTM1 TUSC2 DPH7 ENSG00000232115 C6orf62 IL1R1-AS1 PGAP6 MYL6 GFAP ZNF18 PDE3B HOXC-AS1 MAOA CCDC162P OXSR1 SHC1
ALDH1A3 AC009407.1 AL157400.3 SLC6A6 FAM234B LINC02015 ZNF19 MIR4757 ENSG00000253702 ENSG00000274322 HYI-AS1 ENSG00000260702 ACLY ADAMTS14 SAMD3 PRAP1 TBX6 FAM21EP CDON LINC01426 MARCKSL1 PSMG3 SUCO DMAC2L RNA5SP429
FARP2 TNFAIP8 C21orf58 WNT11 MXD3 ZNF611 NME2 TMEM123 NCBP1 ENSG00000228624 CBLC ZC3H12A RNU7-195P MOV10L1 PDSS2 ENSG00000263963 RAB36 AC091271.1 HELZ ENSG00000225365 CPB2-AS1 E2F8 LINC01876 BTBD9 ENDOG
BEAN1 MRPL50 AP001619.1 LINC00993 H2AJ ZNF321P IDNK LRIG1 NELFA P4HA2 ENSG00000283224 ENSG00000228404 ARGLU1 AC025165.4 TAS1R1 COLEC11 PRELID1 TMEM234 HACD3 ANKRD55-AS1 CHST10 CISH MIR429 ENSG00000237879 ENSG00000279879
DRAM2 AP2B1 TMTC2 ENSG00000255830 AL138995.1 OTUD4 ATP7B PAX7 SNHG15 CCDC163 RREB1 SLEAR ENSG00000237126 F2RL1 ADGRB2 SPOCK2 IVD TMX2-CTNND1 RNA5SP174 PDZD7 CCDC107 IL1R1 CSMD2 PSMB1 PIRAT1
KRT18P67 AC133552.5 ENKD1 ITPKA KRTAP5-5 GPR143 SMIM7 MOV10 ENSG00000249378 SELENOT WDR74 MCM9 PEX19 CPNE1 LGR5 SRC TFEB WASHC2FP TANGO6 ENSG00000257520 DNAAF19 RNFT2 CLDND1 TCFL5 ELL2
FCHSD2 PRDM16 MLLT1 EIF5A2 HEXA-AS1 TMT1B CALML5 BLTP2 ALDH7A1 FOXJ3 VGLL2 NUS1 ARHGAP5 ENSG00000267261 ENSG00000223813 SWT1 GSTO2 ARHGAP40 ETFA API5 ENSG00000230955 ZDHHC18 LY6S-AS1 SEMA3D ENSG00000271022
KLHDC8B AARD LENG8-AS1 QRSL1 HOXA11-AS LRRC40 IGF1R RNVU1-26 CD320 F11R EIF5B AC015813.1 TPRG1 LINC01409 ENTREP3 GCC2 FAR2-AS1 LOC105372441 STK26 HYAL3 MAFG TGM4 ENSG00000215067 EIF3D SLC10A3
HOXA1 CYCS ENSG00000259702 AC136475.7 HOXC10 FAM247B SEC61A1 SP2 SCN1A SLC25A6 LDLR GABBR1 DEMA1 CCDC174 BTBD19 RPS2P32 RAP2C RNA5SP146 HHAT AC005586.2 SFT2D3 ENO1-AS1 TMSB4XP4 CCDC9B ENSG00000260735
LAMC2 SESN3 FBXO46 DNAJB6 CCDC83 ABAT ASPRV1 RNU6-409P ACY3 CYLD PRRT1 LOC101927822 POLR3K ZSWIM2 UGP2 AC073957.1 FNIP1 KCNK10 IL27 ENSG00000260395 RBCK1 ADSS2 GAD2 LIN7B AP1G1
CD2BP2 PSD4 GPKOW LINC01484 PDXDC2P-NPIPB14P ACTN1-DT AC012358.3 AC007656.2 LOC124904795 STX18-AS1 TDP1 GGA3 FRMD4B TXNDC9 FAAP24 B3GALT9 RABGAP1 PHF3 MEPCE ID2-AS1 AC068987.2 ISG15 AC096745.2 IL6ST-DT ZNF256
FSD1 MBNL1 PUM3 COPS6 CSTA TTYH1 KYAT1 GNB2 ARHGAP23 FAM133A STXBP6 NIT2 MAPK8IP1 ARSK ZNF57 PDXDC1 STRN3 MIR4661 AC097641.2 SBF1P1 AC008572.1 RNF181 SQOR ENSG00000270069 ETV5
ARIH1 MARCHF10 URI1 PEBP1 AL008718.2 SLC25A13 ZSWIM1 EIF2AK1 ADA CBR4 ISY1 ENSG00000271380 SNX30-DT DECR2 PRNP PBRM1 MYORG DGKH DNAJC24 PCGF1 TMA16 CNOT12 CYP46A1 C2orf69 MIR124-2
MC3R AC108142.1 CASKIN1 MT1A ENSG00000276302 TSEN15 ENSG00000279692 ATP11A S100P ZNF100 G6PC3 LOC105369728 MPND PSMB9 LRRC57 LRFN2 ISM1 ENSG00000203441 AC010997.5 TGIF2 UBE3C CPA4 MIR5684 FANK1 ABLIM2
PPP1R13L PLA2G4C SEMA3F SEC23B LAPTM4B ENSG00000261420 RNU7-160P HSD11B1L AC079447.1 AAGAB NCKAP5L SNORD93 SUFU ARHGAP1 ENSG00000242770 RNU6-547P ZNF213 DHX8 ZNF687-AS1 SYNGAP1 ENSG00000279198 GIHCG RNA5SP222 SCNN1G ENSG00000266904
ENSG00000275406 SLC17A9 VPS13B-DT ENSG00000261029 CLCN7 STK10 EXD3 KDR ENSG00000217746 GDPD5 ALAD BAZ2B PPP1R1A AC078846.1 ENSG00000237517 PPP3R1 DNMT3A CHCT1 HAMP LINC01671 EIF4BP5 LRP1 DUSP10 TNNT2 TRIM13
AP004609.1 PCNA TNFRSF21 COX10 ENSG00000280285 HSPA4 POU2F1 PRSS3P1 IL1RAP COMMD6P1 KLHL24 CD83 LOC124900256 LRCH4 WLS ENSG00000133961 GNB5 OAZ1 HNRNPH1 PDE4B TFF1 ENSG00000239332 CDCA4 CENPC PCMTD2
SCUBE2 AC008764.6 ENSG00000259348 CDC16 CCZ1 NSUN4 ENSG00000275689 PLEK2 CDCA7 FSAF1 ENSG00000226965 RRP9 ENSG00000234571 PPRC1 AP1M2 PTP4A3 TMED2 ENSG00000234688 CYBRD1 GMPPB CSK CASC11 AC098850.2 OSBPL10 DDX18
VAT1 GRAMD1C KPNA4 R3HDML AC005696.1 AC087620.1 LSM5 AC005342.1 ZNF579 GPAT3 THAP9 HSDL1 SYT9 GAS6-DT ENSG00000259115 EIF5A SNX12 WDR76 EFCAB12 ENSG00000250666 CNOT11 SLC25A26 PIAS4 LEPROT CTU2
ZNF233 MALSU1 NRBF2 SERPINC1 DNAJC25-GNG10 CCND1 ZNF564 ZWILCH ENDOV SMG1P3 REEP2 SEC22A UBE2R2 ENSG00000280186 ALKBH5 TANAR LIPT2-AS1 MMP10 CTSB CATIP COL16A1 AL162311.3 LINC02454 TLCD3B ENSG00000257489
UPF2 TLK1 TCF12 ENSG00000230415 ADGRA3 CRTC1 ELOC RNU6-28P ZNF672 TNRC6C-AS1 RNA5SP106 AL355310.3 MT-ND6 DCST2 STRIP2 DDIT3 AP001439.1 TRAM2 TMEM87B BCDIN3D-AS1 AC010145.1 AP003306.1 SAMM50 TMEM184A HARS1
BRAF BOD1L1 ITGB2 F13A1 METTL15 ZFP62 ELOVL2 ENSG00000213783 C1orf198 SRGAP1 FBXL18 TBC1D20 ING3 CFAP184 KCNH3 RPAP3 KDELR2 ENSG00000259784 CER1 UBE2Q2P6 WSCD1 AP001412.1 DENND5B TMEM187 RWDD2A
TBC1D16 ENSG00000227775 FAR2P3 LINC00454 ASNS MSLN TXN2 AP001178.1 IL17RE KCNS1 MIR5189 HSPA5-DT FAM169BP RC3H1-DT PPHLN1 ZNF180 NDUFV1 CLUH TRO LGALS1 RPS2P6 PPT2 SIRT3 TBP COPS7A
SNORD114-21 TXNRD2 KCTD10 RASIP1 RAD23A PLAG1 USP47 CD70 SNORD121B ENSG00000271040 PAQR4 STK32C TAF5 PON2 ZNF620 KBTBD3 ASS1P1 IER2 GIPR SOWAHC GJC2 WNT3A NOX4 LIPC RN7SL1
BPNT1 DPH3 ALDH1L1 CLIC4 MAGOH AL137802.2 RNF2 PLEKHH3 WDR4 SRSF9 TCEAL9 RPL36 RPS15A LOC100505942 AQP10 SERPINA11 RGN ENSG00000261439 WASF3 POLR2C CSRP1-AS1 AC004471.1 CAP1 ERMP1 ENSG00000257820
SKAP1-AS2 TMEM87A MTIF3 NKX3-2 ZNF548 DNAH12 RNVU1-7 AL645939.4 MITD1 AC011731.1 RPL23AP5 LINC02366 LEO1 ENSG00000249650 MARCHF6-DT PRKAR1A ENSG00000262583 ADGRL3 WNT1 ENSG00000283430 LOC101929270 PTGES3 IPO13 KRABD3 CNPY1
UBE2G2 LOC100419318 KLHL36 ACOX1 MAP4 RPL23AP42 TM2D1 PIAS3 WDFY3 BLOC1S1 CCDC117 AC015967.1 ENSG00000259826 MEP1A ZDHHC6 ST3GAL3-AS1 MIR4425 DUSP9 KCNG3 NEBL ATP5MK COL19A1 HOXD13 NAPG B4GALT2
IGDCC3 SHPRH GRIN2C GHRL NRIP1 PROX1-AS1 TOP3B SHLD1 TM9SF3 ENSG00000214189 BTBD16 ENSG00000277583 ENSG00000267751 KRT10-AS1 AC091045.1 C5AR1 CHKB PIGT LOC124902752 ZSCAN16 SCN1B ENSG00000215156 DNA2 DENND10 NEMP2-DT
HAVCR1 PAX6 AL162258.2 TASP1 ANKRD36C PYGL ITGAV BFAR EMC9 ENSG00000245552 ZNF460 CDC7 LANCL1 TMX4 KANSL3 AMPH CENPV PROM1 PARG BLOC1S6 REC8 ZFPL1 ZFAND2B MPZL3 MIR95
PRKAG1 CIZ1 MYLIP ELN FLYWCH1-AS1 SLC1A5 PGAP4 KLHL14 SYNPR AGT VIRMA-DT DNAJB14 ENSG00000253549 CUL9 SALL4 SNHG28 MIR320A FOSL2 AL627171.1 RNA5SP352 CCDC77 KRTAP5-14P FBXO16 MAN1C1 TGIF1
RN7SKP100 SNX22 ENSG00000250634 PARPBP IL23A ASH1L LINC02965 SCRN2 ARK2N LOC124900267 MTRF1 ENSG00000276528 CEBPB-AS1 ADAMTS2 RPUSD4 ENSG00000238058 CCT5 ENSG00000272617 SEPTIN7P2 SMIM13 MAG NDST3 MELTF-AS1 AC131235.3 ELF1
AC118755.2 ATP6V1D SBF2 DIRAS1 ENSG00000169075 ENSG00000268784 SNX10-AS1 SENP1 CXCL14 HIST1H3B SLC39A13 PURB RNU6-599P L3MBTL1 ENSG00000255401 CASKIN2 RNVU1-21 PRPF4 CCDC15 FOXD1 AC104758.2 MIGA2 COL27A1 AGAP2 ZNF786
ACAA1 AXDND1 GPSM2 MRPL20 SNX1 MCU FBN2 PPM1A CHD6 C5orf15 SRP19 DNAJC30 COL1A1 CCNE1 PTPN23-DT COX6B1P6 SARAF DCAF8 GATA2 ENSG00000280050 TLCD2 ENSG00000258754 CXXC5 ENSG00000271784 KCNIP4
NSUN2 NADK2 ENSG00000258658 PARD3 DAZAP2 AC106028.2 U8 ONECUT1 MAN1B1-DT HIVEP3 PPP2CA ZNF638 AL117335.1 QTGAL CAMK2B LPCAT1 LHX6 MAP1LC3B ZNF488 ENSG00000277830 RIOX1 ENSG00000224786 FGF12-AS2 H4C11 FIRRE
TACC2 ENSG00000164393 NPTN ILF3-DT TOMM40L STRA6 PXMP2 PCDH10-DT ENSG00000213025 PCYOX1 PAFAH1B3 GREM1 MDP1 RNU7-70P SOD3 ZFYVE9 SCAMP1 CSKMT CSE1L BOP1 MCM3 ERGIC3 BCCIP AL390294.1 ENSG00000275646
AC104506.1 DHX40 HYMAI MRPL16 AL390195.1 HNRNPH3 TRAPPC10 AP001453.1 DGLUCY OTULIN ZNF513 TMEM120A UQCC1 ASCC2 MIR4734 ABCB7 IKZF2 BMP1 ZNF514 MIR32 CEP57 SHISAL2A PIP5K1A RPSA ZNF714
ENSG00000260455 AMIGO1 GADD45GIP1 DNAJC8 MPHOSPH10 HIC1 ENSG00000223935 AL163953.1 ENSG00000246334 CUL2 MIDEAS-AS1 AP000757.2 AC245014.1 SPSB4 ENSG00000278324 TTC38 TMED10 DMAC2 PRELID2 SMARCD2 ZNF529 BCAN-AS2 MAB21L3 PIAS1 PCLO
PCMT1 AL449266.1 HPD ARRB2 PRIM1 SMC2 HAS3 ALS2 RPL34 LOC100506235 TMEM14C SPATA1 AC007637.1 CCT6A COP1 WIPF3 FLNA GZF1 STX16-NPEPL1 MIR101-2 SEMA6A-AS1 CIRBP PTCH1 ZFAS1 AEN
MGLL ENSG00000233509 BMP4 SACS POU2AF1 TMEM63A IL16 CENPP AC105345.1 SPESP1 TLL2 UBE2D1 KCTD6 SORBS3 MAIP1 MTF1 NUFIP2 APLP1 ENSG00000267322 ENSG00000281676 TAF6 RNF139-DT ENSG00000259060 YBX3 MIR574
SESN1 DIABLO INTS6-AS1 RNF40 SNORD48 EVA1A-AS ZNF213-AS1 PDE4A PTEN NXN TAB1 RNA5SP44 MYLK4 LINC-PINT KIAA1671 TSHZ2 ATP1A1-AS1 CNTROB SNX25 TRUB1 CHRD GLRX5 RNU1-2 FAM114A1 ENSG00000259900
PKM PCCB SERPINA3 H2AC6 MIR3189 REEP4 PGGHG FAM81B CA11 SYBU MINK1 DRG1 RBBP5 CNOT6L EMX2OS ENSG00000232098 NECAB3 UBE2V1 MED18 CNN2 PTPN12 LINC02535 CYFIP2 CYP26B1 ENSG00000275981
AC020980.1 ENSG00000253320 AL160291.1 ERC1 PNP AC012409.1 EXOC3L4 EFNB3 YWHAE PLA2G4D MAP3K20 RNF170 DPH5 CCN1 MMD RAB2A CCDC13-AS1 PRKD2 FP565171.1 PTPRF TCF25 ZNF248 SLC7A7 ENSG00000261427 MYO1B
ZNF549 BTF3L4 PLEKHG4 DYNLT2B NANOGP6 CNNM2 CREG2 CETN2 UVSSA LDAH NUDT8 TMEM68 BTBD18 DDX10 ABCB6 AC007638.1 REXO1 Z93241.1 SLC16A9 NBPF3 SLC35A4 CABP1-DT LAMB3 PHPT1 THPO
NUDT9 CTAGE14P PI4KB ATP5MC3 MYL6B HS6ST1 HEATR5A POLR3H SMAD3-AS1 AC092431.1 EP400P1 SLC6A3 KIAA1755 ATXN7L2 ENSG00000278050 LOC124903387 IDE FKBP4 MECP2 HDAC4 SH3TC1 ENSG00000279754 AC008115.3 KIF13B ENSG00000264093
MRPL39 ZNF689 EPSTI1 DLAT CUL4A TMEM253 LTO1 NDOR1 ENSG00000224897 PLP2 PRDM4 ENSG00000139323 FOXA1 TLDC2 METTL2B C9orf43 AP001160.3 AC008735.2 LOC124904542 ENSG00000240063 ICA1L ERLIN1 DNLZ NUAK2 PCP4L1
ELF2 ENSG00000273154 PTPN4 SH3BGRL3 AL807757.2 MYL12A NUDT4 SMAP1 USP25 AC011445.2 WNK1 TMEM135 LPCAT3 ELP4 ENSG00000256925 MAGED1 TAF4B CBX3 IL1B BAIAP2 MEF2C-AS1 C1QTNF2 FZD4 AC068724.1 TRIM41
UBA6-DT CCNG2 OBSCN-AS1 UBXN4 DNAJC3-DT ZNF862 NLK LYSMD3 ARHGEF10L ENSG00000239523 ULK1 RHEBL1 GMDS-DT KDM7A-DT MIR181B2 FLNC AC011450.1 UTP18 LOC100288637 ADRA2C PLEKHO2 TTC7A VPS39 RASA2 AC092675.1
APOB ARL17A MAGED2 AL158835.2 TRNT1 JHY MAPRE1 H4C4 ARID3C AL357140.2 CDK12 ING2-DT FYCO1 AL807740.1 ID2 VRTN TUBA1A POC1A AC009509.2 ENSG00000197536 EHD4-AS1 CMTM8 ANP32B IGHVII-78-1 RIC8B
ENSG00000278953 PSEN2 HNRNPLL FAM174B KLHDC10 WEE2-AS1 ZDBF2 APOH SNX13 RAB1B NUP37 NAGPA AF213884.3 CTHRC1 SLC39A9 LIPT2 AHI1-DT LINC01436 SLC8A2 AC211476.2 LINC00957 SREK1 NAPA SPECC1L-ADORA2A ENSG00000277611
OCRL EHMT2-AS1 PABPC4 AKR1E2 CRADD-AS1 RINL ENSG00000259923 AOC4P AASDH TBC1D24 MTCL2 LINC01011 ZBTB46 ENSG00000174680 FANCI SLC23A1 RPL5 ENSG00000271714 CCNA2 GXYLT1 SLC31A2 ZDHHC12 PFDN1 CREB1 ADCY1
ENSG00000255966 ENSG00000278934 ZNF814 SIRAL2 GNG12 ENSG00000243024 SLC66A2 HNRNPA2B1 PHAF1 POLG-DT NDUFAF8 PIPOX ENSG00000213946 ARHGEF40 CLDN2 MZT1 ENSG00000225510 ENSG00000280603 SMARCA4 GSTO1 MRPS10 ANKHD1-DT SUCLG2 ENSG00000223508 AXL
SEPTIN2 AC008622.2 ARID1B RAB42 TECR AJ009632.2 GFPT1 LAMTOR4 ENSG00000272931 NQO2-AS1 GTF2H3 ZFTA VPS4B LINC01145 SECISBP2 EIF4G2 OR5M5P EPPK1 RNF31 TMEM52 VAMP1 CDK6-AS1 SLC39A6 VPS13B H2BC17
U6 KSR1 GOLGA4 RN7SKP223 PIMREG B3GNT4 ENSG00000236658 SPATA20 SLC5A6 SLC29A2 FAM86B1 RAB10 YARS1 PRDX3 NPL PVALEF ENSG00000256518 PAFAH1B2 RNU6-1177P ENSG00000254010 SLC61A1 FAM217B ENSG00000278104 GFI1 ENSG00000277602
ZMYM5 DCAF16 RILPL2 AJAP1 BRPF3 ZBED1 AHSA1 CASP8AP2 MT-TN RSBN1L snoZ196 ENSG00000253923 ENSG00000259641 BICD2 AC114956.3 ENSG00000267185 PRKCSH UBXN6 RAD51B CSRNP2 SLC46A3 SRD5A3-AS1 NXT1 IER5 TUBA8
DNAH10 AC073842.1 PCSK9 DGKG SPTB HSF2BP WNT2B PHYH ENSG00000248222 DUSP14 PANK4 CNTNAP2 AP002358.1 POLE4 RCC2 DIXDC1 RAB8A MIR145 PRKCQ-AS1 FLYWCH1 PMEPA1 NRARP UTP6 RACK1P2 H2AC17
LOXL1 CA5A ENSG00000228737 ROBO2 APOL2 OLMALINC ARHGEF18 RPL4 SPRY4 GABRE SMARCB1 FRZB FJX1 FAM107B TAMALIN FGA FZD9 LAMA2 MIR152 WNT5A FABP5P5 FKBP5 CEBPD CDIPT NDUFAF5
ENSG00000280161 AC008991.1 MIR300 ATP4A CACNA2D1 ERN2 PNPLA3 AP2S1 ENSG00000176912 AC022167.1 TCTN1 ENSG00000272853 MPRIP ZNF143 TTF1 AC135048.3 METTL21A OCIAD2 ARHGAP10 LIMD2 NRAV LOC124906194 REPS1 FAM131A ENSG00000256514
UCKL1 CNPY2 AC005070.3 MBD3 MSANTD2-AS1 ENSG00000276805 GAS2 MRPS9 AC084018.1 BEX3 CGGBP1 CHERP FANCB AL035420.3 ENSG00000279063 ABI1 TBL3 MT-TS2 VPS25 DPM2 SLC35G1 AL136301.1 RAB11B LOC105373346 AKAP19
ENSG00000269749 QKI HTT AP006621.1 ENSG00000274293 COA6-AS1 EMC3 MINDY2 HECTD2 MIR5003 PIGX JPH2 KLHL5 ENSG00000213160 MALT1 SFRP4 TMEM106B PALS2 CDK11B MDN1 STAT6 SH3RF2 MIR3663 RAI14 DNAJC18
SRD5A1 ZNF217 ARHGAP30 AL162595.2 MRPS28 AC012615.1 RGL1 COX19 KRI1 TSNAX AC008667.1 MED12 XXYLT1 WRN LOC100128770 MT-ND4L ADAM22 TSNAX-DT ENSG00000245281 CDKAL1 TIMP4 SUDS3 AC010205.1 PRPF6 ENSG00000215838
STAT3 MIER2 CELSR1 ZSCAN5A RMP24 VAMP8 WDFY2 AC010198.1 HIPK1 SLC27A2 ENSG00000270435 PHLDA2 NDUFA3 MIR4695 LOC101927702 GLI1 AP003385.3 ENSG00000226242 RAD21L1 ENSG00000259238 LINC01336 IL18R1 ENSG00000228234 FANCE MARK2P19
ZNF92 ERICH6 NOL8 ENSG00000231856 CANX SMU1 NDUFAF7 KLF10 TDRD3 PHLPP2 ENSG00000267314 MTMR11 KATNAL2 REV1 DHX33 MIR7974 FGF2 SNRK AC025031.3 ADAM11 ZNF577 PCBD1 ITSN2 AFG3L2 UACA
FAM171A1 EFNA2 ASB6 VASN RAB43 NBPF19 ENSG00000214347 CDR2 PRRC1 NEIL2 ADTRP VWA3A CATSPERD GPM6A CTIF PCOLCE-AS1 PPM1L WRAP73 RPL7A SEMA7A ENSG00000244541 RBM48 GNB1-DT ARRDC3-AS1 ROBO3
LOC101929609 FAM66B AP005131.2 ENSG00000273259 RHOC ZSCAN32 RBMS3 LINC01987 GDNF LINC02800 TSPAN6 PLA2G2E MACROH2A2 CDKN2A VWA3B OSCAR ANKRD11 QTRT1 MIR6853 ENSG00000224311 VEGFB AC090115.1 ACSF2 GNB1L CFAP20DC
ENSG00000254275 TMEM80 ENSG00000158169 CDC123 HSD11B1-AS1 KIF27 ZNF670 RRM1 LDB1 IGFBPL1 NCOA5LP TLCD5 P2RY8 SPATA2L CHST6 IFT56 GTF3C3 UBXN11 LINC02851 AP1M1 MED16 NFYB ENSG00000226465 EREG RPUSD3
MAEA GMDS IFT122 HOXB3 ANXA6 PLIN5 ENSG00000264289 LINC02873 EDF1 GTF3A TIMM23B SACK1H RPS14 BAHD1 LDLRAP1 UBAP1 AC022916.1 ENSG00000225760 ANKRD40 ZNF35 IQSEC1 TWF2-DT SPMIP10 EXT1 MT-CYB
LNPEP METTL9 QRICH1 HPR RNU6-1067P ENSG00000219926 TMEM259 AC078962.3 CHLSN AC130710.1 ENSG00000228702 AARSD1 RNF26 AC010201.1 BMPR1A ACOT2 EEF1B2 MBTPS1 ENSG00000280129 ESPN MT-ATP6 RPL13 USP32 PPIL6 RANBP9
MAP2K4 ZNF439 AC009095.1 ENSG00000244036 UBE4B TBC1D2B ENSG00000260519 LOC105375743 TNFAIP3 SYCP2 LOC101927993 ENSG00000267174 TMEM183A RDH14 KCNA1 THRA TENM2 EPS15-AS1 ZC3HAV1 FBXO7 TCP11L1 AC011601.1 LNC-LBCS GPT2 ENSG00000163156
AL359397.1 CELF6 TGFB3 UNC13A NDEL1 TFAM ENSG00000197670 DDX54 ANKRD50 ZNF230-DT NUP205 EIF2B3 SHISA8 SQLE-DT ENSG00000260000 ERI2 GGT5 LACTBL1 CCNT2 MAPKAPK3 CHCHD4 LOC102724849 AMN1 DHX37 NDUFAF1
ENSG00000255073 ATAD2 STK24 HECTD1 MIDN RNU1-75P NUP133 KRT18P55 ENSG00000170919 CUL1 ENSG00000256035 GLRX3 INTS6L-AS1 INPP5A RMDN3 KBTBD6 UBE2B PDHX FOXO3 SDF2 MT-TR MIR449C MMP14 SOX18 TMEM168
CASZ1 TBC1D31 Z96074.1 RNF144B TRIM34 LINC01972 ZSWIM8 DLX2-DT TRIM27 TMEM258 ESCO1 GAREM2 LANCL2 DYNLT4 TMED7-TICAM2 ENSG00000225746 LINC02372 LRRC8C ARMH3 ENSG00000225446 ENSG00000241622 DOK6 APLF CHMP2A WWTR1
ENSG00000254692 DAP-DT FAM111B ENSG00000243479 MIR4530 PCDH9 RIOK1 AC027644.3 LOC105372295 LINC02614 CYP2W1 TAF1D HEXD ZBTB24 PLIN3 LOC390332 HIBADH POLI ENSG00000203321 CCDC169-SOHLH2 CPT2 RANGRF MTDH CYYR1 PEX13
ZMYM3 ALKBH8 LINC00460 EMC1-AS1 UBALD1 DIAPH1-AS1 TBX2 INTS11 SDHAP2 OSGEP ZNF512B TRA2B AC022706.1 NUCB1 HTATSF1 MTERF1 TIMM44 NUDT21 ZNF347 UTRN ITGB1-DT VMP1 SOWAHD UNC79 SIRPG-AS1
LPAR1 EGOT GET1 LOC124900348 TMPRSS4 SSH3 ZFYVE26 ADSS1 ENSG00000279650 ENSG00000255872 TFB1M LTA4H NLRP12 ENSG00000169084 RCAN2-DT SOX11 SCP2 PRSS36 DNAJC22 LNCOC1 SCAMP1-AS1 CHIC2 FCHO1 GPR78 SNAP47
GLIPR2 KHSRP ZNF212 AC091212.1 DTNA AL136985.2 LINC02256 GMCL1 BTG3 HSD17B6 SQLE LRRFIP1 UNC93B1 VAMP4 ENSG00000223716 DEPDC1-AS1 C9orf40 DCTN6-DT ENSG00000270344 CDCA8 ENSG00000259630 LINC02777 USP13 NFYC XRCC4
POLN PMS2 CYTH3 ZNF81 AL031665.2 GOSR2 ENSG00000229922 ENSG00000262920 ENSG00000240992 RNFT1-DT PIM2 BOLA3 TMEM116 DCTN6 AKAP1-DT NRL TBX3-AS1 ASCC3 ARIH2OS FBXL17 ZNF571 ATAD2B SEPTIN11 UNK CNTNAP3C
RFT1 TGFBI ENSG00000261514 BRD3 SNORD54 RNU6-869P BLOC1S5-TXNDC5 TRAPPC12 NDFIP1 BRWD3 WDR45B ENSG00000249519 RAB11FIP4 PARP3 ENSG00000267676 UBE3A ZNF433-AS1 ENSG00000260729 DRAP1 LPGAT1-AS1 NCKIPSD AL390719.2 ENSG00000267282 COG6 ENSG00000266013
SNTG1 AC134312.6 ENSG00000248278 ENSG00000261202 LY6K ANKRD34C-AS1 ALYREF AC010335.1 LINC01586 AC018521.6 CENPB NAT8 ENSG00000119812 H2AC16 GPD1L CMIP RN7SKP92 RAB12 ADAMTS9 PIWIL4-AS1 ATG4C AC087222.1 ENSG00000272822 AC246785.3 RAD21
NR2F2 KHDC4 PKD1 HSF2 ENSG00000249846 ABCA15P H2BC6 COPS9 P2RX7 MBOAT2 RASA1 FER1L4 SLC25A4 CADM2 ENSG00000248993 IRAK2 MICU3 BRME1 CIT ACE2-DT AL133343.1 GPBP1 AC080013.5 ATOSB DZANK1
ENSG00000238150 SNX25P1 MTCL1 LINC01637 ZNF292 CTDSPL2 GCM1 MIR6781 GPD2 FGD4 MAP3K2-DT SNAI3 HEYL ERMN AC116351.2 ENSG00000223475 POLD3 POLR2J3-UPK3BL2 GPN3 SLC39A1 ENSG00000226747 SLC30A6-DT ENSG00000251675 CDC37L1-DT CSTF2T
DEF6 INAVA AL929472.3 MACF1 MICU2 NUDT19 DNTTIP2 ANXA11 NOAZFP TLE5 FLT3LG BMS1P4 HPS4 AC008060.2 KLHL17 ENPP4 AC009061.1 AGK-DT DOCK5 YAE1 RNA5SP283 PSEN1 SLC16A4 INKA2-AS1 ZFP36
DHRS12 AC073257.1 RGS8 GLIPR1L1 ENSG00000230124 KIAA2012 ZGRF1 TAGLN ZNF22-AS1 AL137856.1 KIF3B TM9SF1 SMAGP ZBTB7C AC125603.3 LRRC59 CSRNP1 NIF3L1 ENSG00000258623 ENSG00000238061 EBAG9 B3GALNT2 WDR91 ZNF773 TM4SF1-AS1
P3H4 CHMP7 ZNF692 LINC02611 FHIP1B MSRB3 SLC16A1 ANKRD2 ZNF544 TTC4 STPG3 CAVIN3 GTF2E2 FERMT1 DNM1L ENSG00000280302 RUVBL2 ENSG00000144455 UTP14A AC069213.1 ENSG00000214796 DZIP1L TSSC4 IBA57 MKRN2
RNU6-826P AP1AR GORASP1 ENSG00000214900 NAA38 AL596094.1 ENSG00000272710 AC087521.3 PER1 SRP54 BBS1 AL136309.4 SPTBN1 LSM12 TIMP2 ENSG00000255338 DYNLL1 ARSB ENSG00000225442 KMO MIR4754 SAT1-DT RSRP1 SUPT3H HSF1
CFAP45 ENSG00000259577 IFT22 TMEM9B ENSG00000214759 SLC2A3 MIR132 PHB1 LRPPRC ENSG00000198211 ENSG00000232298 NBAS ENSG00000236269 WTIP AC233992.3 WDR13 RPS4Y1 AL139246.4 CEACAM1 AL137246.2 SLC35F6 RPS16 FGG PCF11 LIG3
RNU5E-4P ENSG00000256861 NDUFS2 SLCO4A1-AS1 ZC3H8 SS18 UNC5A B4GAT1 ABCD3 CCDC32 ANKS6 C11orf68 ANXA7 POLR3G ITFG2 ERO1A TTC23L TARBP1 WDR12 SMTN LCIIAR CTBP2 CS HOXA10-HOXA9 DCUN1D2
SLC4A2 OSGIN2 PRDX5 SORBS1 PITPNC1 ACOX3 MBLAC2 TRHDE TOMM40 ENSG00000279569 NOL12 AC136618.1 LINC02259 OMA1 IL5 YES1 IDH3A AC027031.2 RCOR3 CRIP3 ENSG00000239944 RNF141 POFUT1 TSGA10 NIBAN2
COXFA4 AL132711.1 GATAD2B GIPC1 RAB39A RPS6KC1 WDTC1 SCAMP5 CD74 ENSG00000213204 PCED1A SYP BOLA3-DT AL136115.1 ENSG00000258591 GATA3 THYN1 SPART ENSG00000279689 PRR14 LSG1 ENSG00000262099 SNORD42B CKLF CCKBR
HMGN2 EEFSEC NUP107 ZNF490 EWSAT1 AL136295.2 ZNF700 USP10 PPP1R12A CEBPA-DT ZNF821 ENSG00000280440 CHRNE SCN4B PGS1 ENSG00000266117 ZSCAN23 SNX8 CCN2 PDCD1 ENSG00000188365 CSTF2 MCM8 ESF1 ENSG00000271888
GPR108 ATMIN BTC CCT7 ENSG00000235084 MSI2-AS1 ENSG00000273062 TP63 ENSG00000270299 AL392046.1 GNA14 MKX NDUFB9 MIR760 RNF135 YPEL2 TMEM134 MGAT4A Z93930.2 PKD1L2 TMEM268 UBTF PPP1R16B NEO1 ELK3
ATG16L2 NAT1 SPOCK1 HHATL PIWIL2 DOT1L CYP24A1 CISD2 LINC02243 ENSG00000250349 SGCB TRAF2 ZNF266 G3BP1 ZZEF1 SLC39A11 HRK AMZ2P1 CHML LINC03064 VTN DOK1 LINC00479 SPOP GPRC5C
ERH MINDY3 ELMOD3 LUZP2 LOC100128362 NRCAM UNC50 AL590867.1 CFAP410 ADD3-AS1 AL590705.1 SNORD116-14 LDC1P MACROH2A1 NKD1 HAGLR GID4 MON1A TK2 CUX1 MAST3 VAMP7 GJA9 AC092944.1 MPZL2
CRYZL2P-SEC16B TJP3 AC003102.1 LINC01140 IPO8 ENSG00000228327 GANC SERPINF2 FOCAD MRPL20-AS1 COMT SCGB1C2 TET1 KBTBD4 ABCC12 LEF1 VIPAS39 ENSG00000258999 AMBP ENSG00000272104 ENSG00000279576 MARVELD2 ENAH AC021188.1 B4GALT1
ZNF837 SNHG25 NOL10 POLE3 SYPL1 LRRC37A5P PSD SFT2D2 KDM4D EFS XBP1 ENSG00000204060 ATXN7L1 ZDHHC22 PIKFYVE NR5A1 LMNB1-DT FSIP1 SAP30-DT MRS2 ITM2B TSN MIR3926-2 PPCDC TMED3
ENSG00000283563 AHCYL2 ENSG00000249673 DOLK CHAF1A AMZ1 NOMO1 ENSG00000244573 ENSG00000270549 ENSG00000262001 SMO MIR7850 BACE2 NRXN2 SLC41A2 HECTD4 AC026461.3 NDUFA13 TUBA3FP TIPE2 KIF20A USHBP1 MYLK3 ALMS1 TANGO2
PPP1R35-AS1 LUC7L ADPRS NSMCE2 SLC9A8 LINC00304 B4GALT5 CST9 G3BP2 SLC25A25 INPP1 ACYP1 CALM1 RNASE2 UBE2Q1 VRK2 FTO AL513320.1 WDR75 MICALL2 LINC01559 ENSG00000234685 DDX1 EXOSC7 PTPRD-DT
OLFM3 SNX5 FEZ2 THAP6 SAP30BP POFUT2 DLG2 FBXO34 SETX ENSG00000111671 CAPN3 ABHD14A-ACY1 ENSG00000260057 THOC1 LOC102724087 BTBD3 ENSG00000279268 HSPA14 WRAP53 ZRSR2 AL121790.1 CTSE ZNF561 GPR158 AL365295.1
AC022400.4 PHKG1 LOC101928450 LINC01391 C14orf93 ZBED8 DENND3-AS1 LNC-RHL1 LY6G5C BAZ2A KIF18A RNF114 SCARF2 KALRN AL135905.1 RPLP1 LEKR1 MRAS L1TD1 NALT1 MTMR2 ZNF518A BAIAP3 ZNF501 PITHD1
ENSG00000243583 WASHC2A ENSG00000265794 RPS8 HIF1AN AP5Z1 AKR1C3 ARFGEF1 C19orf48P BASP1-AS1 UBA5 ENSG00000225914 PCDHGC5 SMAD6 HORMAD2 TEX10 SMARCA2 SPAG16 PITPNM2 IDI1 LRRC28 GATA6-AS1 ENSG00000250343 MLX PRXL2A
ENSG00000235354 PSME2 ENSG00000227036 CAPN10 TOP3A KAT14 LIMK1 APBB1 PDCD6 CACNB4 AC126696.1 DDI2 LMBRD1 AC069120.1 RNPEPL1 VCPIP1 EIF4ENIF1 KLHL10 NUP155 C4orf33 GUSB AC008686.1 CCNY CD46 ENSG00000270775
PLEKHH1 BABAM2 RNA5SP60 TYW1 MRPL21 BICDL1 ZNF280C ARFGEF3 MIR7-3HG NSFL1C AC009093.4 WIPF2 SGPP1 TMEM191A ZSWIM4 SUMO2 ENSG00000260874 ENSG00000234279 CBX2 LRRC8D AL590714.1 LINC02453 GSK3A ENSG00000236420 INCA1
LIN28B-AS1 ATXN7L3B LRRC75B ZNF605 ENSG00000237301 SLC22A17 MIR31HG MIR3180-4 FCGR2A CCDC68 KDM6A VASP ENSG00000278400 SLC9A7 MED25 ADRA1D NKAIN4 ZNF487 SPMIP8 SNORD8 JUP APBA1 TBC1D8B SNRPD1 NFIA
PYCR1 CHMP4A HOXA13 C19orf25 ENSG00000254678 ENSG00000152926 DKC1 NOMO3 RPP30 DHRS4 CNOT10 KRT18P64 AC005280.1 ENSG00000258924 RANBP1 ENSG00000282413 C9orf85 HYAL2 BRMS1 SYTL3 TRPV3 ENSG00000254610 PPP6R1 DISP2 LATS1
